Dmel\CG10431 (uncharacterized protein)
Drosophila melanogaster, TFLink, small- and large-scale evidence

Targets (12):
ATPCL, CG15386, CG32017, CG42371, daed, dikar, Gfat2, Kif3C, mio, Moca-cyp, Nadk1a, Sbds
